Organism: Drosophila melanogaster
Source: Gene Ontology annotations
Aspect: molecular function
Evidence codes: ISM sequence model

Genes annotated directly (7):
- tRNA:Glu-TTC-1-1 (transfer RNA:Glutamic acid-TTC 1-1): enables, ISM PMID:26673694
- mt:tRNA:Glu-TTC (mitochondrial transfer RNA:Glutamic acid-TTC): enables, ISM PMID:18957446
- tRNA:Glu-TTC-1-4 (transfer RNA:Glutamic acid-TTC 1-4): enables, ISM PMID:26673694
- tRNA:Glu-TTC-1-3 (transfer RNA:Glutamic acid-TTC 1-3): enables, ISM PMID:26673694
- tRNA:Glu-TTC-1-6 (transfer RNA:Glutamic acid-TTC 1-6): enables, ISM PMID:26673694
- tRNA:Glu-TTC-1-5 (transfer RNA:Glutamic acid-TTC 1-5): enables, ISM PMID:26673694
- tRNA:Glu-TTC-1-2 (transfer RNA:Glutamic acid-TTC 1-2): enables, ISM PMID:26673694

GO term: GAA codon-amino acid adaptor activity
A triplet codon-amino acid adaptor activity that recognizes a GAA codon.
Identifier: GO:0033459
Parent terms: is a triplet codon-amino acid adaptor activity
